Gene list: WP_GPCRS_CLASS_B_SECRETIN_LIKE
Species: Mus musculus
Database: MSigDB 2026.2.Mm, WikiPathways
Description: GPCRs class B secretin like
Exact source: WP456

Members (22):
- Adcyap1r1 (adenylate cyclase activating polypeptide 1 receptor 1)
- Adgre1 (adhesion G protein-coupled receptor E1)
- Adgre5 (adhesion G protein-coupled receptor E5)
- Adgrg2 (adhesion G protein-coupled receptor G2)
- Adgrl1 (adhesion G protein-coupled receptor L1)
- Adgrl2 (adhesion G protein-coupled receptor L2)
- Adgrl3 (adhesion G protein-coupled receptor L3)
- Adgrl4 (adhesion G protein-coupled receptor L4)
- Calcr (calcitonin receptor)
- Calcrl (calcitonin receptor-like)
- Crhr1 (corticotropin releasing hormone receptor 1)
- Crhr2 (corticotropin releasing hormone receptor 2)
- Gcgr (glucagon receptor)
- Ghrhr (growth hormone releasing hormone receptor)
- Gipr (gastric inhibitory polypeptide receptor)
- Glp1r (glucagon-like peptide 1 receptor)
- Glp2r (glucagon-like peptide 2 receptor)
- Pth1r (parathyroid hormone 1 receptor)
- Pth2r (parathyroid hormone 2 receptor)
- Sctr (secretin receptor)
- Vipr1 (vasoactive intestinal peptide receptor 1)
- Vipr2 (vasoactive intestinal peptide receptor 2)
